xylan alpha-1,2-glucuronosidase activity
Aspergillus nidulans FGSC A4, Gene Ontology annotations

Catalysis of the hydrolysis of alpha-D-(1->2)-(4-O-methyl)glucuronosyl links in the main chain of hardwood xylans.

Identifier: GO:0033939
Parent terms: is a hydrolase activity, hydrolyzing O-glycosyl compounds
Aspect: molecular function
Evidence codes: IBA biological aspect of ancestor

Genes annotated directly (1):
- aguA (alpha-glucuronidase aguA): enables, IBA
